Organism: Homo sapiens
Source: Gene Ontology annotations
Aspect: biological process
Evidence codes: IEA electronic annotation; ISS sequence or structural similarity

Genes annotated directly (2):
- MIR17HG (miR-17-92a-1 cluster host gene): involved in, ISS
- SEMA3C (semaphorin 3C): involved in, IEA

Genes annotated directly: involved in, ISS; IEA (10):
TBX20, BMPR1A, GATA3, TGFB2, GATA4, SOX4, JAG1, ISL1, HEY2, FOXH1

Shown not to apply (1):
- BMP4 (bone morphogenetic protein 4): involved in, ISS

Further genes annotated to more specific terms (4):
NKX2-5 HAND1 ZFPM2 HAND2

GO term: cardiac right ventricle morphogenesis
The process in which the right cardiac ventricle is generated and organized.
Identifier: GO:0003215
Parent terms: is a cardiac ventricle morphogenesis
Child terms with annotated genes: cardiac right ventricle formation (2); right ventricular cardiac muscle tissue morphogenesis (2)
